# HP_ABNORMAL_VESTIBULO_OCULAR_REFLEX

Organism: Homo sapiens
Source: MSigDB 2026.2.Hs, Human Phenotype Ontology

Abnormal vestibulo-ocular reflex. An abnormality of the vestibulo-ocular reflex (VOR). The VOR attempts to keep the image stable on the retina. Ideally passive or active head movements in one direction are compensated for by eye movements of equal magnitude. [https://orcid.org/0000-0002-0736-9199, PMID:3625219]

Members (10):
- RNF170 (ring finger protein 170)
- ESPN (espin)
- SETD5 (SET domain containing 5)
- CLIC5 (CLIC family member 5)
- KARS1 (lysyl-tRNA synthetase 1)
- CACNA1A (calcium voltage-gated channel subunit alpha1 A)
- FXN (frataxin)
- BRPF1 (bromodomain and PHD finger containing 1)
- RFC1 (replication factor C subunit 1)
- FGF14 (fibroblast growth factor 14)

Exact source: HP:0007670
